primary bacterial infectious disease
Saccharomyces cerevisiae S288C, Alliance of Genome Resources disease annotations

A bacterial infectious disease that results in infection by bacteria as a result of their presence or activity within the normal, healthy host, and their intrinsic virulence is, in part, a necessary consequence of their need to reproduce and spread.

Identifier: DOID:0050338
Synonyms: primary bacterial infectious diseases
Parent terms: is a bacterial infectious disease
Child terms with annotated genes: Buruli ulcer disease (3); leprosy (5); legionellosis (1); brucellosis (1); Q fever (1); cholera (3); leptospirosis (1); tuberculosis (12)
Evidence codes: IEA electronic annotation

Associated genes (3):
- FRE8 (putative ferric-chelate reductase): implicated via orthology, IEA based on Duox (Dme)
- AIM14 (putative metalloreductase): implicated via orthology, IEA based on Duox (Dme)
- FRE5 (putative ferric-chelate reductase): implicated via orthology, IEA based on Duox (Dme)

Further genes annotated to more specific terms (14):
- STE6 (ATP-binding cassette a-factor transporter STE6)
- AAH1 (adenine deaminase)
- SDP1 (mitogen-activated protein kinase tyrosine protein phosphatase SDP1)
- BNA2 (dioxygenase BNA2)
- SCH9 (serine/threonine protein kinase SCH9)
- SMF1 (divalent metal ion transporter SMF1)
- PDE2 (3',5'-cyclic-nucleotide phosphodiesterase PDE2)
- GLC3 (1,4-alpha-glucan branching enzyme)
- SMF2 (divalent metal ion transporter SMF2)
- GTT2 (glutathione transferase GTT2)
- ECM38 (gamma-glutamyltransferase)
- PTP1 (tyrosine protein phosphatase PTP1)
- SMF3 (putative divalent metal ion transporter SMF3)
- CTS2 (putative chitinase)
